# SOX8 (SRY-box transcription factor 8)

Organism: Homo sapiens
Source: ChEA3 tissue library, colon
Content: genes co-expressed with the factor in samples of this tissue

Co-expressed genes (300):
ARC, H1-6, CGB8, HOMER1, TYW1B, RGS9BP, KLHL21, MAFA, SIRT1, CAMSAP1, CYSRT1, RNF224, CGB5, SRXN1, FAM220A, WIPI2, LYPD3, CTSV, ZKSCAN5, ELOVL3, PITHD1, RMC1, SUN1, GATAD2A, RAET1L,
ULBP3, USP17L1, SBSN, SAR1A, ANXA1, KLHL40, BAIAP2, GCLC, ZNF878, CASTOR2, MICU1, MATCAP2, TUBB2A, CBARP, FBXO33, POR, LAMC2, CD164L2, ALKBH5, AREG, VGF, TUBB3, USP17L4, FAM222A, SPAG9,
HABP4, AGTPBP1, EEF2, CBX8, PORCN, AD000091.3, MEX3D, SGPP1, PRDX1, CCDC87, OSGIN2, ZNF184, LRWD1, ODC1, CDC14B, TUBB2BP1, TNFSF9, RTN4R, GAST, RABEP1, ACTG1, NKX2-5, IL17C, TIGD3, ZSCAN21,
SRP54, RP11-1195F20.7, ZNF77, MOAP1, LGALS7B, SBNO1, EBLN1, SMARCD3, GPRIN1, H2AZ2, RPL36AP15, GCK, LHB, POLR2B, CCNB3, CCDC126, ZNF165, ZSCAN5B, RDH8, ZNF204P, SDC4, LAMA3, WDR47, RCOR1, SOCS7,
DDX50, STRA8, ATP5MC1P1, CAMK2N2, CCK, PALS2, HSP90AA6P, DNAJC6, UBE3C, ARID3C, ZNF473, RPL32P29, MARK3, RP11-863K10.4, LSG1, KCNB2, GGTA2P, ULBP1, MSX2, RPSAP61, ZNF263, RP11-496I2.5, ZBTB46, PIGH, RIMBP3C,
RRN3, ARL13B, RP11-728K20.1, CLBA1, GOLGA8CP, LRRC20, LRRC8E, PPM1J, TMPRSS9, TCEA1P1, KCTD5, GCNA, WDR45BP1, PACC1, UNC5A, OSBPL8, TMIE, S100A5, COX8C, RPS18, MEMO1P1, BRF1, HOMER2P1, SUPV3L1, IRX2,
HOMER2P2, SNIP1, ZNF212, AXIN1, C19orf81, FAM53A, ZNF286A, EPOP, USP9X, ATG16L1, UBE2SP2, PTPRU, BAMBI, SLBP, ADNP2, NUP133, VARS2, VPS37D, EIF2S1, PTK7, SETD3, IER3, PDIA4, RP11-723O4.6, KIDINS220,
SLC39A9, GTF2IP5, SND1, AIF1L, KLK7, CXorf51A, PRPF4, DDX21, TMEM270, RIPK4, TIMP1, STOX1, SAMD15, PLLP, AC000095.9, MFAP3L, RARS1, GAGE13, DAGLB, SNRNP48, RNF40, SLC39A6, GAGE12F, GAGE12G, CLU,
RP11-1035H13.3, RP11-667F9.1, AK3P3, WNT9A, RBBP5, EML5, CGB3, DNA2, UXS1, HRNR, WDCP, TMEM41B, FANCM, RFC1, GRHL3, EEF1GP1, PPM1AP1, GCC1, MBOAT2, LMBR1, SDE2, TNFRSF10B, NAB2, OXR1, RLF,
SMU1, ATP6V1A, SGMS2, HESX1, CCSAP, RBM27, RPL26, HSF2, RPL38P4, H2BC27P, C1QL1, FGF22, RPS24, IMPDH2, TSPAN33, TRIM37, GAGE2E, CYTH3, PPA1, PCYOX1, CDCA2, KLK5, PLEKHA8, ID2, ZNF890P,
CNP, ADPRHL1, RABGEF1, TSPEAR, TRIM23, LIN54, NUP98, WDHD1, STEEP1, RRP1B, CCDC187, CDK5, TFAM, LL0XNC01-131B10.2, H2AC25, ZNF670, ATG14, ELP1, SACK1G, IFNA1, GLCE, KIF3A, SAMD8, RPS19, RPL17P22,
RP11-355O1.7, KLHL15, MINDY2, DISP3, ZNF815P, RP11-155G14.5, CLIP2, CRISPLD2, UBR7, PNLDC1, PPP4R2, SLC5A3, TXNDC16, ZNRF3, C15orf62, FZD7, CDK7, EEF1G, RFPL4B, MFSD12, CEP85, TNPO3, C6orf15, GXYLT1P3, RP11-815J4.7
